TIMM17A
Homo sapiens, Harmonizome dataset Pathway Commons Protein-Protein Interactions

translocase of inner mitochondrial membrane 17 homolog A (yeast).  (NCBI Entrez Gene Database, 10440)

Link: http://www.ncbi.nlm.nih.gov/gene/10440
Set type: interacting protein
Association: protein-protein associations from low-throughput or high-throughput protein-protein interaction data
Measurement: association by data aggregation

Genes (19):
- SRSF3 (serine and arginine rich splicing factor 3)
- MAX (MYC associated transcriptional regulator X)
- DNAJC19 (DnaJ heat shock protein family (Hsp40) member C19)
- TAF1 (TATA-box binding protein associated factor 1)
- VHL (von Hippel-Lindau tumor suppressor)
- HSCB (HscB mitochondrial iron-sulfur cluster cochaperone)
- HSPD1 (heat shock protein family D (Hsp60) member 1)
- PMPCA (peptidase, mitochondrial processing subunit alpha)
- TIMM44 (translocase of inner mitochondrial membrane 44)
- SFXN3 (sideroflexin 3)
- HNF4A (hepatocyte nuclear factor 4 alpha)
- PAM16 (presequence translocase associated motor 16)
- TIMM23 (translocase of inner mitochondrial membrane 23)
- FXN (frataxin)
- UBC (ubiquitin C)
- MYC (MYC proto-oncogene, bHLH transcription factor)
- TUBA1A (tubulin alpha 1a)
- PMPCB (peptidase, mitochondrial processing subunit beta)
- HAP1 (huntingtin associated protein 1)
